Organism: Homo sapiens
Source: DISEASES (Jensen lab), knowledge channel; confidence from 1 to 5

Genes annotated directly (3):
- APCS (amyloid P component, serum): confidence 4, AmyCo
- APOE (apolipoprotein E): confidence 4, AmyCo
- LECT2 (leukocyte cell derived chemotaxin 2): confidence 4, AmyCo

Term: Leukocyte chemotactic factor 2 Amyloidosis
Identifier: AmyCo:27
